# Quadriparesis

Organism: Homo sapiens
Source: Enrichr library DisGeNET
Set type: genes associated with a disease
Resource: https://www.disgenet.org

Genes (15):
- ARFGEF2 (ARF guanine nucleotide exchange factor 2)
- BSCL2 (BSCL2 lipid droplet biogenesis associated, seipin)
- C9orf72 (C9orf72-SMCR8 complex subunit)
- COL4A1 (collagen type IV alpha 1 chain)
- GBE1 (1,4-alpha-glucan branching enzyme 1)
- GJA1 (gap junction protein alpha 1)
- GLB1 (galactosidase beta 1)
- LIMS2 (LIM zinc finger domain containing 2)
- LMNB1 (lamin B1)
- NAXE (NAD(P)HX epimerase)
- NEXMIF (neurite extension and migration factor)
- PMP22 (peripheral myelin protein 22)
- PNP (purine nucleoside phosphorylase)
- SQSTM1 (sequestosome 1)
- UCHL1 (ubiquitin C-terminal hydrolase L1)
